Organism: Candida parapsilosis CDC317
Source: Gene Ontology annotations
Aspect: cellular component
Evidence codes: IEA electronic annotation

Genes annotated directly: part of, IEA (11):
CPAR2_106320, CPAR2_204190, CPAR2_302710, CPAR2_403460, CPAR2_502390, CPAR2_503450, MRPL10, MRPL33, RPL10A, RPL16A, RPL17B

GO term: large ribosomal subunit
The larger of the two subunits of a ribosome. Two sites on the ribosomal large subunit are involved in translation, namely the aminoacyl site (A site) and peptidyl site (P site).
Identifier: GO:0015934
Synonyms: ribosomal large subunit
Parent terms: is a ribosomal subunit
